GO term: regulation of blood vessel remodeling
Species: Homo sapiens
Database: Gene Ontology annotations
Description: Any process that modulates the rate, frequency or extent of blood vessel remodeling, the reorganization or renovation of existing blood vessels.
Identifier: GO:0060312
Synonyms: regulation of blood vessel remodelling
Parent terms: is a regulation of anatomical structure morphogenesis; is a regulation of tissue remodeling
Regulates: regulates blood vessel remodeling
Child terms with annotated genes: negative regulation of blood vessel remodeling (2); regulation of pulmonary blood vessel remodeling (4); positive regulation of blood vessel remodeling (6)
Aspect: biological process
Evidence codes: IEA electronic annotation; ISS sequence or structural similarity; NAS non-traceable author statement; TAS traceable author statement

Genes annotated directly (4):
- TGFB1 (transforming growth factor beta 1): involved in, NAS PMID:22269326; TAS (occurs in aorta) PMID:22269326
- MIR29B1 (microRNA 29b-1): involved in, NAS PMID:22269326
- CEACAM1 (CEA cell adhesion molecule 1): involved in, ISS
- FLT4 (fms related receptor tyrosine kinase 4): involved in, ISS; IEA

Further genes annotated to more specific terms (8):
BCR, CST3, HRG, MIR143, MIR17, MIR20A, MIR27B, TMBIM1
